Organism: Homo sapiens
Source: Enrichr library Transcription Factor PPIs
Set type: proteins that physically interact with the named protein or belong to its complex

Genes (82):
- BRCA2 (BRCA2 DNA repair associated)
- RB1 (RB transcriptional corepressor 1)
- UBTF (upstream binding transcription factor)
- H1-1 (H1.1 linker histone, cluster member)
- CDK1 (cyclin dependent kinase 1)
- MAPK1 (mitogen-activated protein kinase 1)
- PRKN (parkin RBR E3 ubiquitin protein ligase)
- SKP2 (S-phase kinase associated protein 2)
- SMARCD3 (SWI/SNF related BAF chromatin remodeling complex subunit D3)
- CUL1 (cullin 1)
- H1-2 (H1.2 linker histone, cluster member)
- H1-5 (H1.5 linker histone, cluster member)
- CDKN1B (cyclin dependent kinase inhibitor 1B)
- MRE11 (MRE11 double strand break repair nuclease)
- CUL3 (cullin 3)
- ARID4A (AT-rich interaction domain 4A)
- BRCA1 (BRCA1 DNA repair associated)
- CDK3 (cyclin dependent kinase 3)
- MARCKS (myristoylated alanine rich protein kinase C substrate)
- UBC (ubiquitin C)
- CDC6 (cell division cycle 6)
- CDK2 (cyclin dependent kinase 2)
- CCT4 (chaperonin containing TCP1 subunit 4)
- HDAC1 (histone deacetylase 1)
- GSK3B (glycogen synthase kinase 3 beta)
- PIN1 (peptidylprolyl cis/trans isomerase, NIMA-interacting 1)
- COIL (coilin)
- CDK6 (cyclin dependent kinase 6)
- SF3B1 (splicing factor 3b subunit 1)
- HERC5 (HECT and RLD domain containing E3 ubiquitin protein ligase 5)
- H1-0 (H1.0 linker histone)
- REL (REL proto-oncogene, NF-kB subunit)
- MAPK14 (mitogen-activated protein kinase 14)
- UBA1 (ubiquitin like modifier activating enzyme 1)
- CDT1 (chromatin licensing and DNA replication factor 1)
- FBXW7 (F-box and WD repeat domain containing 7)
- CUL4B (cullin 4B)
- KRAS (KRas proto-oncogene, GTPase)
- AKAP9 (A-kinase anchoring protein 9)
- AR (androgen receptor)
- NPAT (nuclear protein, coactivator of histone transcription)
- BTRC (beta-transducin repeat containing E3 ubiquitin protein ligase)
- ARHGEF5 (Rho guanine nucleotide exchange factor 5)
- RBX1 (ring-box 1)
- CISH (cytokine inducible SH2 containing protein)
- FOXM1 (forkhead box M1)
- MYBL2 (MYB proto-oncogene like 2)
- RRN3 (RNA polymerase I transcription factor RRN3)
- CREBBP (CREB binding lysine acetyltransferase)
- CABLES1 (Cdk5 and Abl enzyme substrate 1)
- CETN1 (centrin 1)
- CCT2 (chaperonin containing TCP1 subunit 2)
- GSK3A (glycogen synthase kinase 3 alpha)
- PRC1 (protein regulator of cytokinesis 1)
- CDC34 (cell division cycle 34, ubiquitin conjugating enzyme)
- H1
- CDKN1A (cyclin dependent kinase inhibitor 1A)
- PRKAR1A (protein kinase cAMP-dependent type I regulatory subunit alpha)
- ORC2 (origin recognition complex subunit 2)
- CDC25A (cell division cycle 25A)
- SMARCA2 (SWI/SNF related BAF chromatin remodeling complex subunit ATPase 2)
- CALM1 (calmodulin 1)
- MCM3 (minichromosome maintenance complex component 3)
- E2F1 (E2F transcription factor 1)
- PURA (purine rich element binding protein A)
- MCF2 (MCF.2 cell line derived transforming sequence)
- PPP1CA (protein phosphatase 1 catalytic subunit alpha)
- RFC1 (replication factor C subunit 1)
- SMARCA4 (SWI/SNF related BAF chromatin remodeling complex subunit ATPase 4)
- PSMA6 (proteasome 20S subunit alpha 6)
- POLD1 (DNA polymerase delta 1, catalytic subunit)
- CDK4 (cyclin dependent kinase 4)
- E2F4 (E2F transcription factor 4)
- CUL4A (cullin 4A)
- PRKCH (protein kinase C eta)
- RBL2 (RB transcriptional corepressor like 2)
- UHRF2 (ubiquitin like with PHD and ring finger domains 2)
- SMARCB1 (SWI/SNF related BAF chromatin remodeling complex subunit B1)
- RBL1 (RB transcriptional corepressor like 1)
- SMARCC1 (SWI/SNF related BAF chromatin remodeling complex subunit C1)
- NBN (nibrin)
- UBE2D1 (ubiquitin conjugating enzyme E2 D1)

Gene set: CCNE1
